glossopharyngeal nerve morphogenesis
Homo sapiens, miEAA, miRPathDB GO Biological process mature

microRNAs (2):
hsa-miR-6132, hsa-miR-6836-5p
